positive regulation of intracellular lipid transport
Sus scrofa, Gene Ontology annotations

Any process that activates or increases the frequency, rate or extent of the directed movement of lipids within cells.

Identifier: GO:0032379
Synonyms: up regulation of intracellular lipid transport; up-regulation of intracellular lipid transport; upregulation of intracellular lipid transport
Parent terms: is a positive regulation of lipid transport; is a regulation of intracellular lipid transport; is a positive regulation of intracellular transport
Regulates: positively regulates intracellular lipid transport
Child terms with annotated genes: positive regulation of intracellular sterol transport (2)
Aspect: biological process
Evidence codes: IEA electronic annotation

Genes annotated directly (1):
- ABCA12 (ATP binding cassette subfamily A member 12): involved in, IEA

Further genes annotated to more specific terms (2):
PPARG, LDLRAP1
